Organism: Homo sapiens
Source: Harmonizome
Sets of proteins targeted by drugs by manual literature curation

## Nafcillin
A penicillin that has formula C21H22N2O5S. (Chemical Entities of Biological Interest Ontology, CHEBI_7447)
Genes: CYP1A2, SLC22A6

## ADL5859
Genes: OPRD1

## Sulfaphenazole
A sulfonamide that is sulfanilamide in which the sulfonamide nitrogen is substituted by a 1-phenyl-1H-pyrazol-5-yl group. It is a selective inhibitor of cytochrome P450 (CYP) 2C9 isozyme, and antibacterial agent. (Chemical Entities of Biological Interest Ontology, CHEBI_77780)
Genes: CYP2A6

## Azatadine
Genes: HRH1

## N-Hydroxy-4-Phosphono-Butanamide
Genes: TPI1

## 7,8-DICHLORO-1,2,3,4-TETRAHYDROISOQUINOLINE
A 1,2,3,4-tetrahydroisoquinoline hacing chloro substituents at the 7- and 8-positions. (Chemical Entities of Biological Interest Ontology, CHEBI_160129)
Genes: PNMT

## LY2140023
Genes: GRM2, GRM3

## Ardeparin
Genes: SERPINC1, SERPIND1

## Emtricitabine
Genes: DCK

## 1-[(2R)-2-aminobutanoyl]-N-(3-chlorobenzyl)-L-prolinamide
Genes: F2

## Levocabastine
Genes: HRH1, NTSR2

## Gaboxadol
Genes: SLC36A1

## Nomifensine
Genes: MAOA, MAOB, MPO, ORM1, SLC6A2, SLC6A3

## Calusterone
Genes: AR

## ED-71
Genes: VDR

## SR11254
Genes: RARG

## Aminopterin
Genes: DHFR, SLC46A1

## 1-Deoxy-1-Thio-Heptaethylene Glycol
Genes: ACHE

## CHR-2797
Genes: LTA4H, NPEPPS

## Alizapride
Genes: DRD2

## Purine Riboside
Genes: ADA

## 2-OXOHEPTYLPHOSPHONIC ACID
Genes: ENOPH1

## Theobromine
Genes: ADORA1, ADORA2A, CYP2E1, PDE4B

## Pentolinium
Genes: CHRNA10, CHRNA3, CHRNB4

## 2-(2-{2-[2-(2-{2-[2-(2-Ethoxy-Ethoxy)-Ethoxy]-Ethoxy}-Ethoxy)-Ethoxy]-Ethoxy}-Ethoxy)-Ethanol, Polyethyleneglycol Peg400
Genes: CBR1

## 3-fluoro-N-1H-indol-5-yl-5-morpholin-4-ylbenzamide
Genes: MAPK14

## NM-702
Genes: TBXAS1

## Thiotepa
Genes: CYP2B6

## N-Cyclohexyltaurine
Genes: EN2, SULT2B1

## Ecgonine
A tropane alkaloid that consists of tropane bearing carboxy and hydroxy substituents at positions 2 and 3 respectively and having (1R,2R,3S,5S)-configuration. It is both a metabolite of and a precursor to cocaine. (Chemical Entities of Biological Interest Ontology, CHEBI_4743)
Genes: BCHE


Collection: DrugBank Drug Targets
